Structure: head (part 1 of 2)
Species: Caenorhabditis elegans
Database: Alliance of Genome Resources curated wild-type expression
Description: anterior-most body region containing the pharynx.
Identifier: WBbt:0005739
Parent terms: is a body region
Child terms with annotated genes: head ganglion (1187); nerve ring (680); head neuron (2579); head muscle (200)
Further genes annotated only to more specific terms: 2491

Genes expressed here (591):
- acs-3: (Nematoda Life Stage, in situ reporter) PMID:20889131
- ptp-5.1: (Nematoda Life Stage, in situ reporter) PMID:19528325
- nhr-67: (L2 larva Ce, in situ reporter) PMID:22901814
- snx-1: (Nematoda Life Stage, in situ reporter) PMID:15338614
- dnj-7: (Nematoda Life Stage, in situ reporter) PMID:15338614
- Y50D7A.8: (Nematoda Life Stage, in situ reporter) PMID:15338614
- ost-1: (Nematoda Life Stage, in situ reporter) PMID:15338614
- F52D10.2 (PID domain-containing protein): (Nematoda Life Stage, in situ reporter) PMID:15338614
- sir-2.3: (Nematoda Life Stage, in situ reporter) PMID:23438705
- chd-3: (Nematoda Life Stage, in situ reporter) PMID:21060680; (Nematoda Life Stage, in situ reporter) PMID:11076750
- idha-1: (Nematoda Life Stage, in situ reporter) PMID:15338614
- lim-6: (L2 larva Ce, in situ reporter) PMID:22901814; (adult Ce, in situ reporter) PMID:22901814
- E02D9.1 (K Homology domain-containing protein): (Nematoda Life Stage, in situ reporter) PMID:15338614
- ndk-1: (Nematoda Life Stage, in situ reporter) PMID:15338614
- T04C9.1: (Nematoda Life Stage, in situ reporter) PMID:15338614
- gcy-17: (Nematoda Life Stage, in situ reporter) PMID:19875417
- gst-2: (Nematoda Life Stage, in situ reporter) PMID:17989133
- snr-1: (Nematoda Life Stage, in situ reporter) PMID:15338614
- lin-7 (Protein lin-7 homolog): (Nematoda Life Stage, expression assay) PMID:33526581
- cex-2: (Nematoda Life Stage, in situ reporter) PMID:15338614
- ckb-2: (Nematoda Life Stage, in situ reporter) PMID:15338614
- csn-2: (Nematoda Life Stage, in situ reporter) PMID:15338614
- tns-1: (Nematoda Life Stage, in situ reporter) PMID:31109965
- lin-10: (Nematoda Life Stage, expression assay) PMID:33526581
- mcm-7: (Nematoda Life Stage, in situ reporter) PMID:15338614
- vha-8: (Nematoda Life Stage, in situ reporter) PMID:15338614
- pud-3: (Nematoda Life Stage, in situ reporter) PMID:23799143
- viln-1: (Nematoda Life Stage, in situ reporter) PMID:15338614
- mig-23: (Nematoda Life Stage, in situ reporter) PMID:15338614
- copb-1: (Nematoda Life Stage, in situ reporter) PMID:15338614
- rbm-28 (RRM domain-containing protein): (Nematoda Life Stage, in situ reporter) PMID:15338614
- epn-1: (Nematoda Life Stage, in situ reporter) PMID:15338614
- R144.11: (Nematoda Life Stage, in situ reporter) PMID:15338614
- srg-9: (Nematoda Life Stage, in situ reporter) PMID:15338614
- hum-5: (Nematoda Life Stage, in situ reporter) PMID:15338614
- kbrl-1: (Nematoda Life Stage, in situ reporter) PMID:15338614
- dohh-1: (Nematoda Life Stage, in situ reporter) PMID:15338614
- mstr-1: (postembryonic Ce, in situ reporter) PMID:22901814
- snfc-5: (L4 larva Ce, in situ reporter) PMID:22901814
- bbs-5: (Nematoda Life Stage, in situ reporter) PMID:15338614
- pdhb-1: (Nematoda Life Stage, in situ reporter) PMID:15338614
- klp-4: (Nematoda Life Stage, expression assay) PMID:29348144
- lin-53: (Nematoda Life Stage, in situ reporter) PMID:9875852
- yop-1: (Nematoda Life Stage, in situ reporter) PMID:15338614
- gpa-8: (Nematoda Life Stage, in situ reporter) PMID:15338614
- amph-1: (Nematoda Life Stage, in situ reporter) PMID:15338614
- sra-38: (Nematoda Life Stage, in situ reporter) PMID:15338614
- mls-2 (Homeobox protein mls-2): (adult Ce, expression assay) PMID:35224463; (3-fold embryo Ce, expression assay) PMID:35224463; 2 more
- nduf-9: (Nematoda Life Stage, in situ reporter) PMID:15338614
- prmt-1: (Nematoda Life Stage, in situ reporter) PMID:15338614
- cbp-1: (Nematoda Life Stage, in situ reporter) PMID:15338614
- daf-28: (Nematoda Life Stage, in situ reporter) PMID:12654727
- frm-4: (Nematoda Life Stage, in situ reporter) PMID:15338614
- gpd-2: (Nematoda Life Stage, in situ reporter) PMID:15338614
- ceh-33: (Nematoda Life Stage, in situ reporter) PMID:15338614
- K11C4.2: (Nematoda Life Stage, in situ reporter) PMID:15338614
- dgk-4: (Nematoda Life Stage, in situ reporter) PMID:15338614
- clec-5: (Nematoda Life Stage, in situ reporter) PMID:15338614
- fmo-1: (Nematoda Life Stage, in situ reporter) PMID:15338614
- lips-7: (Nematoda Life Stage, in situ reporter) PMID:25456848
- ceh-2: (L4 larva Ce, in situ reporter) PMID:22901814; (L3 larva Ce, in situ reporter) PMID:22901814
- ceh-81: (Nematoda Life Stage, in situ reporter) PMID:26024448
- lin-11: (embryo Ce, in situ reporter) PMID:28215941
- flp-8: (Nematoda Life Stage, in situ reporter) PMID:10612695
- rol-3: (Nematoda Life Stage, in situ reporter) PMID:15338614
- apm-1: (Nematoda Life Stage, in situ reporter) PMID:15338614
- atg-18: (adult Ce, in situ reporter) PMID:31204564; (larva Ce, in situ reporter) PMID:31204564
- sod-2: (Nematoda Life Stage, in situ reporter) PMID:18406553
- eif-3.E: (Nematoda Life Stage, in situ reporter) PMID:15338614
- bltp-3B: (Nematoda Life Stage, in situ reporter) PMID:15338614
- klp-16: (Nematoda Life Stage, RNA in situ) PMID:10722848
- rrf-3: (Nematoda Life Stage, in situ reporter) PMID:15338614
- sptl-1: (all stages Ce, in situ reporter) PMID:31138658
- apl-1: (Nematoda Life Stage, in situ reporter) PMID:18262516
- got-1.2: (Nematoda Life Stage, in situ reporter) PMID:15338614
- tsct-1: (L2 larva Ce, in situ reporter) PMID:22901814
- cdh-4: (Nematoda Life Stage, RNA in situ) PMID:31488562
- egl-18: (Nematoda Life Stage, immunohistochemistry) PMID:11532911
- flp-3: (Nematoda Life Stage, in situ reporter) PMID:10612695
- lea-1: (Nematoda Life Stage, expression assay) PMID:34903234
- W03F9.2: (L1 larva Ce, in situ reporter) PMID:22901814
- cup-5: (Nematoda Life Stage, in situ reporter) PMID:15338614
- sdf-9: (Nematoda Life Stage, in situ reporter) PMID:12783794
- syx-6: (Nematoda Life Stage, in situ reporter) PMID:15338614
- F44A2.3 (Lipid-binding serum glycoprotein C-terminal domain-containing protein): (Nematoda Life Stage, RNA in situ) PMID:17875205
- ceh-48: (Nematoda Life Stage, in situ reporter) PMID:15338614
- eif-3.L: (Nematoda Life Stage, in situ reporter) PMID:15338614
- vha-13: (Nematoda Life Stage, in situ reporter) PMID:15338614
- rpl-11.2: (Nematoda Life Stage, in situ reporter) PMID:15338614
- pgp-12: (Nematoda Life Stage, in situ reporter) PMID:15338614
- mig-38: (Nematoda Life Stage, in situ reporter) PMID:15338614
- unc-57: (Nematoda Life Stage, in situ reporter) PMID:15338614
- kin-18 (Serine/threonine-protein kinase SULU): (Nematoda Life Stage, in situ reporter) PMID:15338614
- epg-4: (adult Ce, in situ reporter) PMID:31204564; (larva Ce, in situ reporter) PMID:31204564
- bli-4: (Nematoda Life Stage, in situ reporter) PMID:15338614
- fox-1 (Sex determination protein fox-1): (Nematoda Life Stage, in situ reporter) PMID:9927456
- C50D2.2: (Nematoda Life Stage, in situ reporter) PMID:15338614
- atp-2: (Nematoda Life Stage, in situ reporter) PMID:15338614
- cec-5: (adult Ce, in situ reporter) PMID:22901814
- ogdh-1: (Nematoda Life Stage, in situ reporter) PMID:15338614
- gst-10 (Glutathione S-transferase P 10;glutathione transferase): (Nematoda Life Stage, in situ reporter) PMID:16164425
- cct-7: (Nematoda Life Stage, in situ reporter) PMID:15338614
- tat-6: (Nematoda Life Stage, in situ reporter) PMID:34746684
- plrg-1: (Nematoda Life Stage, in situ reporter) PMID:15338614
- sbp-1: (Nematoda Life Stage, in situ reporter) PMID:33370778
- M106.3 (Prostaglandin reductase 2): (Nematoda Life Stage, in situ reporter) PMID:15338614
- set-1: (Nematoda Life Stage, in situ reporter) PMID:15338614
- clh-5: (Nematoda Life Stage, in situ reporter) PMID:15338614
- repo-1: (Nematoda Life Stage, in situ reporter) PMID:15338614
- grl-17: (Nematoda Life Stage, in situ reporter) PMID:15338614
- ccm-3: (Nematoda Life Stage, in situ reporter) PMID:15338614
- che-11: (Nematoda Life Stage, in situ reporter) PMID:15338614
- dog-1: (Nematoda Life Stage, in situ reporter) PMID:15338614
- epg-5: (larva Ce, in situ reporter) PMID:31204564; (adult Ce, in situ reporter) PMID:31204564
- dnj-11: (Nematoda Life Stage, in situ reporter) PMID:15338614
- sra-23: (Nematoda Life Stage, in situ reporter) PMID:15338614
- arx-4: (Nematoda Life Stage, in situ reporter) PMID:15338614
- Y41D4A.4: (Nematoda Life Stage, in situ reporter) PMID:15338614
- enol-1: (Nematoda Life Stage, in situ reporter) PMID:15338614
- ncl-1: (Nematoda Life Stage, in situ reporter) PMID:15338614
- F13E6.1: (Nematoda Life Stage, in situ reporter) PMID:15338614
- mom-5: (Nematoda Life Stage, expression assay) PMID:29348144
- nlp-22: (Nematoda Life Stage, in situ reporter) PMID:24301180
- tre-5: (Nematoda Life Stage, in situ reporter) PMID:15338614
- rpt-5: (Nematoda Life Stage, in situ reporter) PMID:15338614
- mec-5: (Nematoda Life Stage, in situ reporter) PMID:15338614
- ssb-1: (Nematoda Life Stage, in situ reporter) PMID:15338614
- nas-31: (Nematoda Life Stage, in situ reporter) PMID:15338614
- sox-2: (Nematoda Life Stage, in situ reporter) PMID:23586691
- C17E4.2: (Nematoda Life Stage, in situ reporter) PMID:23530068
- F53E10.1: (Nematoda Life Stage, in situ reporter) PMID:15338614
- aip-1: (Nematoda Life Stage, in situ reporter) PMID:11525245
- R144.10: (Nematoda Life Stage, in situ reporter) PMID:15338614
- wht-2: (Nematoda Life Stage, in situ reporter) PMID:15338614
- str-233: (Nematoda Life Stage, in situ reporter) PMID:29293491
- tlk-1: (Nematoda Life Stage, in situ reporter) PMID:15338614
- pals-20: (L4 larva Ce, in situ reporter) PMID:37463170
- nhr-20: (Nematoda Life Stage, in situ reporter) PMID:15338614
- Y105E8A.1: (Nematoda Life Stage, in situ reporter) PMID:15338614
- magu-2 (MAGUK p55 subfamily member 5): (all stages Ce, in situ reporter) PMID:32366143
- sftb-2: (Nematoda Life Stage, in situ reporter) PMID:15338614
- dhp-1: (Nematoda Life Stage, in situ reporter) PMID:11167013
- exos-1: (Nematoda Life Stage, in situ reporter) PMID:15338614
- mag-1: (Nematoda Life Stage, in situ reporter) PMID:10656761
- let-754: (Nematoda Life Stage, in situ reporter) PMID:15338614
- gtf-2H4: (Nematoda Life Stage, in situ reporter) PMID:15338614
- gcc-1 (GRIP domain-containing protein): (Nematoda Life Stage, in situ reporter) PMID:15338614
- avr-14: (Nematoda Life Stage, immunohistochemistry) PMID:10551358
- klp-20: (Nematoda Life Stage, in situ reporter) PMID:15338614; (Nematoda Life Stage, expression assay) PMID:29348144
- grd-12: (Nematoda Life Stage, in situ reporter) PMID:15338614
- mtss-1: (Nematoda Life Stage, in situ reporter) PMID:15338614
- rom-1: (Nematoda Life Stage, in situ reporter) PMID:15338614
- blmp-1: (L3 larva Ce, in situ reporter) PMID:22901814
- rnr-1: (Nematoda Life Stage, in situ reporter) PMID:15338614
- cah-3: (Nematoda Life Stage, RNA in situ) PMID:10611331
- lrp-1: (Nematoda Life Stage, in situ reporter) PMID:15338614
- jac-1: (Nematoda Life Stage, in situ reporter) PMID:15338614
- B0285.3: (Nematoda Life Stage, in situ reporter) PMID:15338614
- F26F4.6: (Nematoda Life Stage, in situ reporter) PMID:15338614
- peli-1: (Nematoda Life Stage, in situ reporter) PMID:15338614
- F37B4.10: (L3 larva Ce, in situ reporter) PMID:22901814
- ags-3: (Nematoda Life Stage, in situ reporter) PMID:15338614
- ptb-1: (Nematoda Life Stage, in situ reporter) PMID:15338614
- lin-35: (Nematoda Life Stage, immunohistochemistry) PMID:9875852
- grl-27: (Nematoda Life Stage, in situ reporter) PMID:15338614
- gcy-28: (Nematoda Life Stage, RNA in situ) PMID:10611331
- rpn-3: (Nematoda Life Stage, in situ reporter) PMID:15338614
- sft-4: (Nematoda Life Stage, in situ reporter) PMID:15338614
- zmp-2: (Nematoda Life Stage, in situ reporter) PMID:30686527
- sra-2 (Serpentine receptor class alpha-2): (Nematoda Life Stage, in situ reporter) PMID:15338614
- erd-2.1: (Nematoda Life Stage, in situ reporter) PMID:15338614
- blos-2 (Biogenesis of lysosome-related organelles complex 1 subunit 2): (Nematoda Life Stage, in situ reporter) PMID:15338614
- unc-17: (larva Ce, in situ reporter) PMID:22901814
- csb-1: (Nematoda Life Stage, RNA in situ) PMID:12095617
- gst-37: (Nematoda Life Stage, in situ reporter) PMID:17989133
- hcp-1: (Nematoda Life Stage, in situ reporter) PMID:22901814
- let-23: (Nematoda Life Stage, expression assay) PMID:33526581
- pash-1: (Nematoda Life Stage, in situ reporter) PMID:24098140
- dpl-1: (L2 larva Ce, in situ reporter) PMID:22901814; (L1 larva Ce, in situ reporter) PMID:22901814; 1 more
- flp-18: (Nematoda Life Stage, in situ reporter) PMID:15338614
- cul-5: (Nematoda Life Stage, in situ reporter) PMID:15338614
- let-502: (Nematoda Life Stage, in situ reporter) PMID:15338614
- pptr-1: (Nematoda Life Stage, in situ reporter) PMID:15338614
- ceh-38: (L2 larva Ce, in situ reporter) PMID:22901814
- znf-593: (Nematoda Life Stage, in situ reporter) PMID:15338614
- K09A11.1: (adult Ce, in situ reporter) PMID:22901814
- umps-1: (3-fold embryo Ce, in situ reporter) PMID:20148972
- ZK546.5: (L4 larva Ce, in situ reporter) PMID:22901814
- lin-42: (Nematoda Life Stage, in situ reporter) PMID:15338614
- pptr-2: (Nematoda Life Stage, in situ reporter) PMID:15338614
- cdc-5L: (L3 larva Ce, in situ reporter) PMID:22901814
- unc-2: (Nematoda Life Stage, in situ reporter) PMID:15338614
- kin-19: (Nematoda Life Stage, in situ reporter) PMID:15338614
- nmy-1: (Nematoda Life Stage, in situ reporter) PMID:15338614
- nhr-80: (Nematoda Life Stage, in situ reporter) PMID:10545240
- sre-16: (Nematoda Life Stage, in situ reporter) PMID:15338614
- hsp-90: (Nematoda Life Stage, RNA in situ) PMID:12950278
- kel-3: (Nematoda Life Stage, in situ reporter) PMID:15338614
- slc-25A42: (Nematoda Life Stage, in situ reporter) PMID:15338614
- chil-10: (Nematoda Life Stage, in situ reporter) PMID:15338614
- clhm-1: (Nematoda Life Stage, in situ reporter) PMID:23884934
- mask-1: (Nematoda Life Stage, in situ reporter) PMID:15338614
- lin-12: (Nematoda Life Stage, in situ reporter) PMID:23305862
- mocs-1: (Nematoda Life Stage, in situ reporter) PMID:26239292
- prps-1 (ribose-phosphate diphosphokinase): (L1 larva Ce, expression assay) PMID:31138122
- nstp-4: (Nematoda Life Stage, in situ reporter) PMID:15338614
- F23F1.5: (Nematoda Life Stage, in situ reporter) PMID:15338614
- lgg-1 (Protein lgg-1): (adult Ce, in situ reporter) PMID:31204564; (larva Ce, in situ reporter) PMID:31204564
- unc-129: (Nematoda Life Stage, in situ reporter) PMID:15338614; (Nematoda Life Stage, in situ reporter) PMID:9685266
- nhr-76: (L2 larva Ce, in situ reporter) PMID:22901814
- let-2: (Nematoda Life Stage, in situ reporter) PMID:15338614
- ced-11: (L1 larva Ce, in situ reporter) PMID:28760991
- his-64: (Nematoda Life Stage, in situ reporter) PMID:15338614
- C30F12.2: (Nematoda Life Stage, in situ reporter) PMID:15338614
- gst-7: (Nematoda Life Stage, in situ reporter) PMID:17989133
- daf-1: (Nematoda Life Stage, in situ reporter) PMID:10887089
- lin-29: (Nematoda Life Stage, in situ reporter) PMID:32223899
- clic-1: (Nematoda Life Stage, in situ reporter) PMID:15338614
- Y32H12A.8: (Nematoda Life Stage, in situ reporter) PMID:15338614
- him-17: (Nematoda Life Stage, in situ reporter) PMID:15338614
- egl-44: (Nematoda Life Stage, in situ reporter) PMID:23586691
- folt-1: (Nematoda Life Stage, in situ reporter) PMID:15338614
- nspd-9: (Nematoda Life Stage, in situ reporter) PMID:15338614
- pag-3 (Zinc finger protein GFI1 homolog pag-3): (larva Ce, in situ reporter) PMID:22901814
- gldc-1: (Nematoda Life Stage, in situ reporter) PMID:15338614
- swsn-4: (Nematoda Life Stage, in situ reporter) PMID:15338614
- nhr-14: (Nematoda Life Stage, in situ reporter) PMID:31532389
- dpf-2: (Nematoda Life Stage, in situ reporter) PMID:15338614
- cls-1: (Nematoda Life Stage, in situ reporter) PMID:15338614
- sir-2.2: (adult hermaphrodite Ce, in situ reporter) PMID:22901814
- abts-1: (Nematoda Life Stage, in situ reporter) PMID:15338614
- swan-2: (Nematoda Life Stage, in situ reporter) PMID:15338614
- srsx-30: (Nematoda Life Stage, in situ reporter) PMID:15338614
- let-756: (Nematoda Life Stage, in situ reporter) PMID:15338614
- rabs-5 (FYVE-type domain-containing protein): (adult hermaphrodite Ce, in situ reporter) PMID:22901814
- sdhb-1: (Nematoda Life Stage, in situ reporter) PMID:15338614
- kcc-3: (Nematoda Life Stage, in situ reporter) PMID:19675228
- T22C1.6 (Transport and Golgi organization protein 1 homolog): (Nematoda Life Stage, in situ reporter) PMID:15338614
- nhr-148: (Nematoda Life Stage, in situ reporter) PMID:15338614
- dhc-1: (Nematoda Life Stage, in situ reporter) PMID:15338614
- gpa-1: (Nematoda Life Stage, in situ reporter) PMID:10197987
- orai-1: (Nematoda Life Stage, in situ reporter) PMID:15338614
- cct-2: (Nematoda Life Stage, in situ reporter) PMID:15338614
- wee-1.3 (Membrane-associated tyrosine- and threonine-specific cdc2-inhibitory kinase wee-1.3): (adult Ce, in situ reporter) PMID:25298536
- ttr-33: (adult Ce, in situ reporter) PMID:29346382; (L1 larva Ce, in situ reporter) PMID:29346382
- Y110A7A.9: (Nematoda Life Stage, in situ reporter) PMID:15338614
- gei-3: (adult Ce, in situ reporter) PMID:22901814
- srb-7: (Nematoda Life Stage, in situ reporter) PMID:15338614
- acs-20: (Nematoda Life Stage, in situ reporter) PMID:15338614
- elt-6: (Nematoda Life Stage, immunohistochemistry) PMID:11532911
- syf-1: (Nematoda Life Stage, in situ reporter) PMID:15338614
- alg-1: (Nematoda Life Stage, in situ reporter) PMID:15338614
- nath-10: (Nematoda Life Stage, in situ reporter) PMID:15338614
- F13D12.3: (Nematoda Life Stage, in situ reporter) PMID:16480708
- Y61A9LA.10: (Nematoda Life Stage, in situ reporter) PMID:15338614
- tbb-2: (Nematoda Life Stage, in situ reporter) PMID:15338614
- sra-7: (Nematoda Life Stage, in situ reporter) PMID:15338614
- T09F3.2: (Nematoda Life Stage, in situ reporter) PMID:15338614
- gdh-1: (Nematoda Life Stage, in situ reporter) PMID:15338614
- srab-12: (Nematoda Life Stage, in situ reporter) PMID:15338614
- fce-1: (Nematoda Life Stage, in situ reporter) PMID:15338614
- clh-1: (Nematoda Life Stage, in situ reporter) PMID:10610763
- slc-36.1: (Nematoda Life Stage, in situ reporter) PMID:15338614
- toe-4: (Nematoda Life Stage, in situ reporter) PMID:15338614
- dnj-10: (Nematoda Life Stage, in situ reporter) PMID:15338614
- asps-1 (TUG ubiquitin-like domain-containing protein): (Nematoda Life Stage, in situ reporter) PMID:21611156
- zyx-1: (Nematoda Life Stage, in situ reporter) PMID:37713439
- nuc-1: (comma embryo Ce, in situ reporter) PMID:19809494; (3-fold embryo Ce, in situ reporter) PMID:19809494; 3 more
- H27A22.1: (Nematoda Life Stage, in situ reporter) PMID:15338614
- ttc-4: (Nematoda Life Stage, in situ reporter) PMID:15338614
- nas-7: (Nematoda Life Stage, in situ reporter) PMID:14653817
- Y116A8C.3: (Nematoda Life Stage, in situ reporter) PMID:15338614
- ari-1.1: (Nematoda Life Stage, in situ reporter) PMID:15338614
- cam-1: (Nematoda Life Stage, expression assay) PMID:29348144
- tsn-1: (Nematoda Life Stage, in situ reporter) PMID:15338614
- abt-4: (Nematoda Life Stage, in situ reporter) PMID:15338614
- fkh-7: (Nematoda Life Stage, in situ reporter) PMID:23586691
- ahcy-1: (Nematoda Life Stage, in situ reporter) PMID:15338614
- shc-1: (Nematoda Life Stage, in situ reporter) PMID:15338614
- let-418: (Nematoda Life Stage, in situ reporter) PMID:11076750; (Nematoda Life Stage, in situ reporter) PMID:21060680
- nas-2: (Nematoda Life Stage, in situ reporter) PMID:20109220
- gfrp-1: (Nematoda Life Stage, in situ reporter) PMID:24353061
- F26A1.8: (Nematoda Life Stage, in situ reporter) PMID:15338614
- pbrm-1: (Nematoda Life Stage, in situ reporter) PMID:15338614
- lgc-34: (Nematoda Life Stage, in situ reporter) PMID:15338614
- bath-47: (Nematoda Life Stage, in situ reporter) PMID:15338614
- flp-6: (Nematoda Life Stage, in situ reporter) PMID:10612695
- K10B3.1: (Nematoda Life Stage, in situ reporter) PMID:15338614
- hpo-27: (Nematoda Life Stage, in situ reporter) PMID:15338614
- lmd-3: (Nematoda Life Stage, in situ reporter) PMID:24062604; (Nematoda Life Stage, in situ reporter) PMID:15338614
- bbs-8: (Nematoda Life Stage, in situ reporter) PMID:15338614
- Y59C2A.2: (Nematoda Life Stage, in situ reporter) PMID:15338614
- sra-13: (Nematoda Life Stage, in situ reporter) PMID:15338614
- srb-6: (Nematoda Life Stage, in situ reporter) PMID:15338614
- cdk-12: (Nematoda Life Stage, in situ reporter) PMID:15338614
- sre-47 (Serpentine Receptor, class E (Epsilon)): (Nematoda Life Stage, in situ reporter) PMID:15338614
- glit-1: (Nematoda Life Stage, in situ reporter) PMID:29346364
- sea-1: (L3 larva Ce, in situ reporter) PMID:22901814
- str-250: (Nematoda Life Stage, in situ reporter) PMID:29293491
- arg-1: (Nematoda Life Stage, in situ reporter) PMID:19564624
- lsy-2 (Zinc finger protein lsy-2): (larva Ce, in situ reporter) PMID:22901814; (L3 larva Ce, in situ reporter) PMID:22901814
- dlat-1: (Nematoda Life Stage, in situ reporter) PMID:15338614
